Gene set: 12606954-table2
Species: Homo sapiens
Database: Enrichr library GeneSigDB
Study: PMID:12606954
Set type: gene signatures transcribed from tables of published papers
Resource: https://pubmed.ncbi.nlm.nih.gov/22110038/

Genes (10):
- PTOV1 (PTOV1 extended AT-hook containing adaptor protein)
- SLC43A1 (solute carrier family 43 member 1)
- PAGE1 (PAGE family member 1)
- STEAP1 (STEAP family member 1)
- ELAC2 (elaC ribonuclease Z 2)
- GDF15 (growth differentiation factor 15)
- ACP3 (acid phosphatase 3)
- TUSC3 (tumor suppressor candidate 3)
- FOLH1B (folate hydrolase 1B (pseudogene))
- CLU (clusterin)
